microRNA set: dendritic microtubule (GO:1901588)
Species: Homo sapiens
Database: miEAA, GO Annotations indirect mature

microRNAs (31):
hsa-miR-128-3p, hsa-miR-130b-5p, hsa-miR-137-3p, hsa-miR-142-5p, hsa-miR-181a-5p, hsa-miR-214-5p, hsa-miR-216a-3p, hsa-miR-223-3p, hsa-miR-27a-3p, hsa-miR-27b-3p, hsa-miR-338-3p, hsa-miR-339-5p, hsa-miR-3681-3p, hsa-miR-4328, hsa-miR-4446-5p, hsa-miR-4755-5p, hsa-miR-486-5p, hsa-miR-5002-5p, hsa-miR-5004-3p, hsa-miR-5006-3p, hsa-miR-513a-5p, hsa-miR-5590-3p, hsa-miR-615-3p, hsa-miR-627-3p, hsa-miR-6507-3p,
hsa-miR-6514-3p, hsa-miR-6750-3p, hsa-miR-6811-3p, hsa-miR-6847-3p, hsa-miR-6883-3p, hsa-miR-93-5p
